histone H3-S28 phosphorylation
Homo sapiens, miEAA, miRPathDB GO Biological process mature

microRNAs (1):
- hsa-miR-148a-3p
